Organism: Homo sapiens
Source: miEAA, GO Annotations indirect mature

microRNAs (191):
hsa-let-7b-5p hsa-let-7e-5p hsa-miR-1-3p hsa-miR-106b-5p hsa-miR-1226-3p hsa-miR-1229-3p hsa-miR-1249-5p hsa-miR-1279 hsa-miR-1293 hsa-miR-1294 hsa-miR-130a-3p hsa-miR-130b-3p hsa-miR-133a-5p hsa-miR-1343-5p hsa-miR-138-5p hsa-miR-1468-3p hsa-miR-149-3p hsa-miR-150-5p hsa-miR-186-3p hsa-miR-18a-3p hsa-miR-1908-5p hsa-miR-1910-3p hsa-miR-193b-3p hsa-miR-193b-5p hsa-miR-197-3p
hsa-miR-1972 hsa-miR-19a-3p hsa-miR-19b-3p hsa-miR-212-5p hsa-miR-224-5p hsa-miR-2276-5p hsa-miR-24-3p hsa-miR-2467-5p hsa-miR-301a-3p hsa-miR-301b-3p hsa-miR-302a-3p hsa-miR-302b-3p hsa-miR-302c-3p hsa-miR-302d-3p hsa-miR-302e hsa-miR-3065-3p hsa-miR-3140-3p hsa-miR-3150a-3p hsa-miR-3153 hsa-miR-3155a hsa-miR-3155b hsa-miR-3170 hsa-miR-3173-5p hsa-miR-3175 hsa-miR-3179
hsa-miR-3180 hsa-miR-3180-3p hsa-miR-3183 hsa-miR-3196 hsa-miR-3202 hsa-miR-329-3p hsa-miR-335-5p hsa-miR-338-3p hsa-miR-340-3p hsa-miR-362-3p hsa-miR-3666 hsa-miR-3692-5p hsa-miR-3714 hsa-miR-372-3p hsa-miR-373-3p hsa-miR-383-3p hsa-miR-3934-3p hsa-miR-3936 hsa-miR-3940-3p hsa-miR-3941 hsa-miR-3960 hsa-miR-4281 hsa-miR-4284 hsa-miR-4290 hsa-miR-4295
hsa-miR-4299 hsa-miR-4467 hsa-miR-4476 hsa-miR-4483 hsa-miR-4490 hsa-miR-4510 hsa-miR-4530 hsa-miR-454-3p hsa-miR-4632-3p hsa-miR-4639-3p hsa-miR-4650-5p hsa-miR-466 hsa-miR-4667-5p hsa-miR-4671-3p hsa-miR-4672 hsa-miR-4684-5p hsa-miR-4700-5p hsa-miR-4706 hsa-miR-4707-3p hsa-miR-4708-3p hsa-miR-4723-3p hsa-miR-4728-5p hsa-miR-4731-5p hsa-miR-4749-5p hsa-miR-4757-5p
hsa-miR-4774-5p hsa-miR-484 hsa-miR-493-5p hsa-miR-500b-3p hsa-miR-512-3p hsa-miR-520a-3p hsa-miR-520b-3p hsa-miR-520c-3p hsa-miR-520d-3p hsa-miR-520e-3p hsa-miR-520g-3p hsa-miR-520h hsa-miR-548aj-5p hsa-miR-548av-5p hsa-miR-548aw hsa-miR-548az-5p hsa-miR-548f-5p hsa-miR-548g-5p hsa-miR-548k hsa-miR-548n hsa-miR-548t-5p hsa-miR-548x-5p hsa-miR-552-3p hsa-miR-5587-3p hsa-miR-5587-5p
hsa-miR-5589-5p hsa-miR-5693 hsa-miR-5702 hsa-miR-5708 hsa-miR-603 hsa-miR-6090 hsa-miR-6127 hsa-miR-6129 hsa-miR-6130 hsa-miR-6131 hsa-miR-6133 hsa-miR-6134 hsa-miR-615-5p hsa-miR-619-5p hsa-miR-6504-3p hsa-miR-6506-5p hsa-miR-6511a-3p hsa-miR-6511a-5p hsa-miR-6511b-3p hsa-miR-663a hsa-miR-6733-5p hsa-miR-6739-5p hsa-miR-6744-3p hsa-miR-6752-3p hsa-miR-6755-5p
hsa-miR-6763-5p hsa-miR-6769b-3p hsa-miR-6770-3p hsa-miR-6771-3p hsa-miR-6777-5p hsa-miR-6778-3p hsa-miR-6783-5p hsa-miR-6784-3p hsa-miR-6785-5p hsa-miR-6787-5p hsa-miR-6797-5p hsa-miR-6798-5p hsa-miR-6799-3p hsa-miR-6801-5p hsa-miR-6813-3p hsa-miR-6816-5p hsa-miR-6820-5p hsa-miR-6825-5p hsa-miR-6827-3p hsa-miR-6831-3p hsa-miR-6855-5p hsa-miR-6862-3p hsa-miR-6871-3p hsa-miR-6876-5p hsa-miR-6878-3p
hsa-miR-6883-5p hsa-miR-6889-5p hsa-miR-6890-5p hsa-miR-7108-3p hsa-miR-7111-3p hsa-miR-7151-3p hsa-miR-7854-3p hsa-miR-7855-5p hsa-miR-7977 hsa-miR-8054 hsa-miR-8072 hsa-miR-8089 hsa-miR-8485 hsa-miR-885-3p hsa-miR-937-5p hsa-miR-939-5p

microRNA set: positive regulation of SREBP signaling pathway (GO:2000640)
